# isoliquiritigenin

Organism: Homo sapiens
Source: DSigDB
Evidence: PubChem bioassay activity

Targets (15):
- IDH1 (isocitrate dehydrogenase (NADP(+)) 1): Potency 25.929 uM
- MAPT (microtubule associated protein tau): Potency 7.9433 uM; Potency 10.0 uM; Potency 11.2202 uM
- CYP3A4 (cytochrome P450 family 3 subfamily A member 4): Potency 10.0 uM
- KCNH2 (potassium voltage-gated channel subfamily H member 2): Potency 3.9811 uM
- GLS (glutaminase): Potency 10.0 uM
- VDR (vitamin D receptor): Potency 79.4328 uM
- P4HB (prolyl 4-hydroxylase subunit beta)
- SMARCA2 (SWI/SNF related BAF chromatin remodeling complex subunit ATPase 2)
- AHR (aryl hydrocarbon receptor)
- CYP2C19 (cytochrome P450 family 2 subfamily C member 19): Potency 3.9811 uM
- ATAD5 (ATPase family AAA domain containing 5): Potency 8.1961 uM
- USP1 (ubiquitin specific peptidase 1): Potency 79.4328 uM
- GBA1 (glucosylceramidase beta 1): Potency 1.7783 uM; Potency 3.9811 uM; Potency 4.4668 uM; Potency 11.2202 uM
- TDP1 (tyrosyl-DNA phosphodiesterase 1): Potency 12.9953 uM
- GMNN (geminin DNA replication inhibitor): Potency 14.581 uM
